Organism: Mus musculus
Source: MSigDB 2026.2.Mm, Mammalian Phenotype Ontology

Members (18):
- Cstb (cystatin B)
- Lgr4 (leucine-rich repeat-containing G protein-coupled receptor 4)
- Inhbb (inhibin beta-B)
- Socs1 (suppressor of cytokine signaling 1)
- Prmt3 (protein arginine N-methyltransferase 3)
- Eda (ectodysplasin-A)
- Tgfa (transforming growth factor alpha)
- Foxn1 (forkhead box N1)
- Spns2 (SPNS lysolipid transporter 2, sphingosine-1-phosphate)
- Defb3 (defensin beta 3)
- Bmal1 (basic helix-loop-helix ARNT like 1)
- Nrtn (neurturin)
- Camp (cathelicidin antimicrobial peptide)
- Aire (autoimmune regulator)
- Myh9 (myosin, heavy polypeptide 9, non-muscle)
- Limk2 (LIM domain kinase 2)
- Ace2 (angiotensin converting enzyme 2)
- Adam17 (a disintegrin and metallopeptidase domain 17)

Gene list: MP_INCREASED_INCIDENCE_OF_CORNEAL_INFLAMMATION
greater than average occurrence and/or persistence of the local accumulation of fluid, plasma proteins, and leukocytes in the cornea
Exact source: MP:0001313
